Organism: Caenorhabditis elegans
Source: WormBase phenotype annotations

Genes whose perturbation gives this phenotype (1):
- clk-2 (Telomere length regulation protein clk-2): (allele) WB:WBVar00241245

Further genes annotated to more specific terms (6):
- F47F6.11 (ncRNA)
- lin-42 (PAS domain-containing protein;Period protein homolog lin-42)
- osr-1 (TPR_REGION domain-containing protein)
- pdf-1 (Pigment dispersing factor homolog pdf-1)
- pdf-2 (Pigment dispersing factor homolog pdf-2)
- pdfr-1 (Calcitonin receptor-like protein 1)

Phenotype: rhythmic behavior variant
Animals exhibit variations in actions or responses that occur with measurable periodicity, from that observed for control animals.
Identifier: WBPhenotype:0001711
Parent terms: is a organism behavior variant
Child terms with annotated genes: rhythmic tolerance to stress variant (1); circadian rhythm behavior variant (2); locomotory rhythm variant (3)
